# katanin complex (GO:0008352)

Organism: Homo sapiens
Source: miEAA, GO Annotations indirect mature

microRNAs (111):
hsa-miR-548u hsa-miR-548bb-5p hsa-miR-648 hsa-miR-650 hsa-miR-591 hsa-miR-548d-5p hsa-miR-548ak hsa-miR-548ay-5p hsa-miR-16-5p hsa-miR-4711-3p hsa-miR-25-3p hsa-miR-223-5p hsa-miR-548au-5p hsa-miR-328-3p hsa-miR-7161-5p hsa-miR-4257 hsa-miR-6516-5p hsa-miR-3612 hsa-miR-124-3p hsa-miR-548am-5p hsa-miR-4432 hsa-miR-6790-5p hsa-miR-567 hsa-miR-100-3p hsa-miR-548h-5p
hsa-miR-548av-5p hsa-miR-759 hsa-miR-140-5p hsa-miR-519b-3p hsa-miR-455-3p hsa-miR-4266 hsa-miR-548n hsa-miR-100-5p hsa-miR-519a-3p hsa-miR-3613-5p hsa-miR-3120-5p hsa-miR-5579-5p hsa-miR-526b-3p hsa-miR-4766-5p hsa-miR-3659 hsa-miR-218-5p hsa-miR-548k hsa-miR-15b-5p hsa-miR-186-5p hsa-miR-548i hsa-miR-548c-5p hsa-miR-548e-5p hsa-miR-106a-5p hsa-miR-192-5p hsa-miR-559
hsa-miR-19b-3p hsa-miR-4501 hsa-miR-93-5p hsa-miR-548j-5p hsa-miR-6867-5p hsa-miR-15a-5p hsa-miR-568 hsa-miR-548o-5p hsa-let-7d-5p hsa-miR-19a-3p hsa-miR-574-5p hsa-miR-2467-3p hsa-miR-6512-5p hsa-miR-548ap-5p hsa-miR-195-5p hsa-miR-20a-5p hsa-miR-548t-5p hsa-miR-4793-3p hsa-miR-8054 hsa-miR-6818-5p hsa-miR-548as-5p hsa-miR-106b-5p hsa-miR-6086 hsa-miR-130b-3p hsa-miR-103a-3p
hsa-let-7e-5p hsa-miR-519c-3p hsa-miR-205-3p hsa-miR-548ab hsa-miR-548ar-5p hsa-miR-6511a-5p hsa-miR-548az-5p hsa-miR-3664-5p hsa-miR-656-3p hsa-miR-548ae-5p hsa-miR-20b-5p hsa-miR-4455 hsa-miR-1910-3p hsa-miR-548ad-5p hsa-miR-519d-3p hsa-miR-548b-5p hsa-miR-548l hsa-miR-6499-3p hsa-miR-6807-5p hsa-miR-892a hsa-miR-3942-3p hsa-miR-122-5p hsa-miR-548y hsa-miR-4522 hsa-miR-548aq-5p
hsa-miR-377-5p hsa-miR-5100 hsa-miR-196a-5p hsa-miR-548a-5p hsa-miR-548w hsa-miR-6888-3p hsa-miR-4779 hsa-miR-511-3p hsa-miR-4658 hsa-miR-17-5p hsa-miR-297
